Stem cell, Undefined, Leiomyoma
Homo sapiens, CellMarker 2.0

Cell Ontology: CL:0000034
Papers: Identification and characterization of the human leiomyoma side population as putative tumor-initiating cells. Fertility and sterility 2012 (PMID 22633281)
Tissue: Undefined
Condition: Leiomyoma

Marker genes (4):
- NANOG (Nanog homeobox): experiment (PMID 22633281)
- DNMT3B (DNA methyltransferase 3 beta): experiment (PMID 22633281)
- GDF3 (growth differentiation factor 3): experiment (PMID 22633281)
- POU5F1 (POU class 5 homeobox 1): reported as OCT4; experiment (PMID 22633281)
